# renal cell carcinoma

Organism: Saccharomyces cerevisiae S288C
Source: Alliance of Genome Resources disease annotations
Evidence codes: IEA electronic annotation

A renal carcinoma that has material basis in the lining of the proximal convoluted renal tubule of the kidney.

Associated genes (58):
- ADE4 (amidophosphoribosyltransferase): marker via orthology, IEA based on Ppat (Rno)
- ADE6 (phosphoribosylformylglycinamidine synthase): marker via orthology, IEA based on PFAS (Hsa)
- ADP1 (putative ATP-dependent permease ADP1): implicated via orthology, IEA based on ABCG2 (Hsa)
- ALY1 (Aly1p): implicated via orthology, IEA based on Txnip (Rno)
- ALY2 (Aly2p): implicated via orthology, IEA based on Txnip (Rno)
- CAK1 (cyclin-dependent protein kinase-activating kinase CAK1): marker via orthology, IEA based on CDK4 (Hsa)
- CDC14 (phosphoprotein phosphatase CDC14): marker via orthology, IEA based on CDC14B (Hsa)
- CDC28 (cyclin-dependent serine/threonine-protein kinase CDC28): implicated via orthology, IEA based on CDK2 (Hsa)
- CLA4 (serine/threonine protein kinase CLA4): marker via orthology, IEA based on PAK1 (Hsa)
- CLB1 (B-type cyclin CLB1): marker via orthology, IEA based on CCNB1 (Hsa)
- CLB2 (B-type cyclin CLB2): marker via orthology, IEA based on CCNB1 (Hsa)
- CLB3 (B-type cyclin CLB3): marker via orthology, IEA based on CCNB1 (Hsa)
- CLB4 (B-type cyclin CLB4): marker via orthology, IEA based on CCNB1 (Hsa)
- CLB5 (B-type cyclin CLB5): marker via orthology, IEA based on CCNB1 (Hsa)
- CLB6 (B-type cyclin CLB6): marker via orthology, IEA based on CCNB1 (Hsa)
- CSR2 (Csr2p): implicated via orthology, IEA based on Txnip (Rno)
- CYC8 (transcription regulator CYC8): marker via orthology, IEA based on KDM6A (Hsa), KDM6B (Hsa)
- ECM21 (Ecm21p): implicated via orthology, IEA based on Txnip (Rno)
- EST2 (telomerase reverse transcriptase): marker via orthology, IEA based on TERT (Hsa)
- FUS3 (mitogen-activated serine/threonine-protein kinase FUS3): implicated via orthology, IEA based on MAPK1 (Hsa)
- GIS1 (histone demethylase GIS1): implicated via orthology, IEA based on KDM4C (Hsa)
- GLR1 (glutathione-disulfide reductase GLR1): marker via orthology, IEA based on GSR (Hsa)
- GTT2 (glutathione transferase GTT2): implicated via orthology, IEA based on GSTT1 (Hsa)
- HNT2 (bis(5'-adenosyl)-triphosphatase): marker via orthology, IEA based on FHIT (Hsa)
- IPL1 (aurora kinase): marker via orthology, IEA based on AURKA (Hsa)
- KSS1 (mitogen-activated serine/threonine-protein kinase KSS1): implicated via orthology, IEA based on MAPK1 (Hsa)
- LDB19 (Ldb19p): implicated via orthology, IEA based on Txnip (Rno)
- LST7 (Lst7p): implicated via orthology, IEA based on FLCN (Hsa), Flcn (Rno)
- MET12 (methylenetetrahydrofolate reductase (NAD(P)H) MET12): implicated via orthology, IEA based on MTHFR (Hsa)
- MET13 (methylenetetrahydrofolate reductase (NAD(P)H) MET13): implicated via orthology, IEA based on MTHFR (Hsa)
- MLH1 (mismatch repair ATPase MLH1): marker via orthology, IEA based on MLH1 (Hsa)
- MSH2 (mismatch repair ATPase MSH2): marker via orthology, IEA based on MSH2 (Hsa)
- OGG1 (8-oxoguanine glycosylase OGG1): marker via orthology, IEA based on Ogg1 (Rno) | implicated via orthology, IEA based on OGG1 (Hsa)
- OLI1 (F0 ATP synthase subunit c): implicated via orthology, IEA based on ATP5MC2 (Hsa)
- PBS2 (mitogen-activated protein kinase kinase PBS2): implicated via orthology, IEA based on MAP2K1 (Hsa)
- POL30 (proliferating cell nuclear antigen): marker via orthology, IEA based on PCNA (Hsa)
- PRE3 (proteasome core particle subunit beta 1): implicated via orthology, IEA based on PSMB9 (Hsa)
- RIM8 (Rim8p): implicated via orthology, IEA based on Txnip (Rno)
- ROD1 (Rod1p): implicated via orthology, IEA based on Txnip (Rno)
- ROG3 (Rog3p): implicated via orthology, IEA based on Txnip (Rno)
- RPH1 (Rph1p): implicated via orthology, IEA based on KDM4C (Hsa)
- RSC1 (RSC subunit protein RSC1): implicated via orthology, IEA based on PBRM1 (Hsa)
- RSC2 (Rsc2p): implicated via orthology, IEA based on PBRM1 (Hsa)
- RSC8 (Rsc8p): marker via orthology, IEA based on SMARCC1 (Hsa)
- SCH9 (serine/threonine protein kinase SCH9): implicated via orthology, IEA based on AKT3 (Hsa) | marker via orthology, IEA based on AKT1 (Hsa)
- SKM1 (putative serine/threonine protein kinase SKM1): marker via orthology, IEA based on PAK1 (Hsa)
- SPO14 (phospholipase D): marker via orthology, IEA based on PLD2 (Hsa)
- STE20 (mitogen-activated protein kinase kinase kinase kinase STE20): marker via orthology, IEA based on PAK1 (Hsa)
- STE6 (ATP-binding cassette a-factor transporter STE6): marker via orthology, IEA based on ABCB1 (Hsa) | implicated via orthology, IEA based on ABCB1 (Hsa)
- STE7 (mitogen-activated protein kinase kinase STE7): implicated via orthology, IEA based on MAP2K1 (Hsa)
- SWI3 (Swi3p): marker via orthology, IEA based on SMARCC1 (Hsa)
- TEP1 (putative phosphatidylinositol-3,4,5-trisphosphate 3-phosphatase): marker via orthology, IEA based on PTEN (Hsa); IEA based on PTEN (Hsa), Pten (Rno)
- TOR1 (phosphatidylinositol kinase-related protein kinase TOR1): marker via orthology, IEA based on MTOR (Hsa)
- TOR2 (phosphatidylinositol kinase-related protein kinase TOR2): marker via orthology, IEA based on MTOR (Hsa)
- TRE2 (putative zinc metalloprotease): marker via orthology, IEA based on TFRC (Hsa)
- URA2 (bifunctional carbamoylphosphate synthetase/aspartate transcarbamylase): marker via orthology, IEA based on Cad (Rno)
- VPS70 (putative zinc metalloprotease): marker via orthology, IEA based on TFRC (Hsa)
- YNK1 (nucleoside diphosphate kinase): marker via orthology, IEA based on NME1 (Hsa)

Further genes annotated to more specific terms (13):
- ATP4 (F1F0 ATP synthase subunit 4)
- ATP5 (F1F0 ATP synthase subunit 5)
- BCK1 (mitogen-activated protein kinase kinase kinase BCK1)
- DAL80 (Dal80p)
- GAT1 (Gat1p)
- GZF3 (Gzf3p)
- ISU1 (iron-binding protein ISU1)
- ISU2 (putative iron-binding protein ISU2)
- NPL3 (mRNA-binding protein NPL3)
- SAS2 (histone acetyltransferase)
- SET2 (histone methyltransferase SET2)
- SFH1 (Sfh1p)
- SNF5 (Snf5p)

Identifier: DOID:4450
Synonyms: adenocarcinoma of kidney; chromophil renal cell carcinoma; Grawitz tumor; hypernephroid carcinoma; hypernephroid carcinomas; hypernephroma
Parent terms: is a adenocarcinoma; is a renal carcinoma
Child terms with annotated genes: hereditary renal cell carcinoma (1); clear cell renal cell carcinoma (17)
